Nebenkern (GO:0016006)
Drosophila melanogaster, FlyEnrichr library GO Cellular Component 2018

Set type: genes annotated to a Gene Ontology cellular component

Genes (10):
- Mer (Merlin)
- Pink1 (PTEN-induced putative kinase 1)
- vib (vibrator)
- sea (scheggia)
- Sprn (Spermitin)
- porin (porin)
- mil (milkah)
- HtrA2 (HTRA2-related serine protease)
- ifc (infertile crescent)
- Rae1 (Rae1)
